# endosome to plasma membrane transport vesicle

Organism: Rattus norvegicus
Source: Gene Ontology annotations
Aspect: cellular component
Evidence codes: ISO sequence orthology

A transport vesicle that mediates transport from the endosome to the plasma membrane, and fuses with the plasma membrane to deliver lipids and membrane proteins to the plasma membrane and to release various cargo molecules, such as proteins or hormones, by exocytosis.

Genes annotated directly (3):
- App (amyloid beta precursor protein): located in, ISO
- Picalm (phosphatidylinositol binding clathrin assembly protein): located in, ISO
- Rab6a (RAB6A, member RAS oncogene family): located in, ISO

Identifier: GO:0070381
Synonyms: endosome to plasma membrane constitutive secretory pathway transport vesicle; endosome-plasma membrane transport vesicle
Parent terms: is a exocytic vesicle
